# GOBP_REGULATION_OF_CATABOLIC_PROCESS

Organism: Homo sapiens
Source: MSigDB 2026.2.Hs, GO biological process

regulation of catabolic process

Members (1142):
A1CF, ABCA2, ABCB11, ABCD1, ABCD2, ABHD5, ABL1, ABL2, ACACB, ACER2, ACTN3, ADAM8, ADAM9, ADARB2, ADCY10, ADGRB1, ADIPOQ, ADIPOR1, ADORA1, ADRA2A, ADRB2, ADRB3, ADRM1, AGAP2, AGO1,
AGO2, AGO3, AKT1, AKT2, ALAD, ALDOB, ALK, ALKBH5, ALYREF, AMBRA1, AMER1, ANGEL2, ANGPTL3, ANXA2, APC, APEX1, APOA2, APOA4, APOA5, APOBEC1, APOC1, APOC2, APOC3, APOE, APP,
AQP11, ARAF, ARHGAP5-AS1, ARID5A, ARL2, ARNT, ASB11, ASB5, ASB9, ATF6, ATG101, ATG12, ATG13, ATG14, ATG16L1, ATG2A, ATG5, ATG7, ATM, ATP13A2, ATP2B4, ATP5IF1, ATP6V0A1, ATP6V0A2, ATP6V0B,
ATP6V0C, ATP6V0D1, ATP6V0D2, ATP6V0E1, ATP6V0E2, ATP6V1A, ATP6V1B1, ATP6V1B2, ATP6V1C1, ATP6V1C2, ATP6V1D, ATP6V1E1, ATP6V1E2, ATP6V1G1, ATP6V1G2, ATP6V1H, ATRAID, ATXN3, ATXN3L, AXIN1, AXIN2, AZIN1, AZIN2, BAD, BAG2,
BAG3, BAG5, BAG6, BARD1, BAX, BBS7, BCAP29, BCAP31, BCL2, BCL2L1, BCLAF1, BECN1, BMF, BNIP3, BNIP3L, BOK, BOLL, BSCL2, BTG2, C1QTNF5, C4BPA, C4BPB, C9orf72, CACNG7, CALCOCO2,
CAMKK2, CAMLG, CAPN1, CAPNS1, CAPRIN1, CARHSP1, CARTPT, CASC3, CASP3, CAV1, CAV3, CBFA2T3, CBX4, CCAR2, CCDC22, CCDC6, CCNY, CD81, CDC20, CDC20B, CDC37, CDH1, CDK1, CDK16, CDK2,
CDK5, CDK5R1, CDK5RAP3, CDKN1B, CDKN2A, CEBPA, CELF1, CENATAC, CERS1, CHEK2, CHMP6, CIDEA, CIDEC, CIRBP, CISD1, CISD2, CLEC16A, CLN3, CLSTN3, CLU, CNOT1, CNOT10, CNOT11, CNOT12, CNOT2,
CNOT3, CNOT4, CNOT6, CNOT6L, CNOT7, CNOT8, CNOT9, COMMD1, COP1, CPEB3, CPT1A, CPTP, CREBRF, CRYBA1, CRYZ, CSDC2, CSDE1, CSNK1A1, CSNK1D, CSNK1E, CSNK2A1, CSNK2A2, CSNK2A3, CSNK2B, CST3,
CTSA, CTSC, CTTN, CUL1, CUL3, CUL4A, CUL4B, CYP51A1, DAB2, DAB2IP, DACT1, DAGLB, DAOA, DAP, DAPK1, DAPK2, DAPK3, DAPL1, DAZ1, DAZ2, DAZ3, DAZ4, DAZL, DCAF1, DCAF12,
DCN, DCP1A, DCP1B, DCP2, DCPS, DDA1, DDB1, DDIT3, DDRGK1, DDX49, DDX6, DELE1, DEPDC5, DEPP1, DEPTOR, DESI1, DET1, DFFA, DFFB, DHRSX, DHX34, DHX36, DHX9, DIS3, DIS3L2,
DKC1, DMWD, DNAAF4, DNAJB2, DND1, DNM1L, DNM3OS, DRAM1, DRAM2, DTL, DTX3L, DVL1, DXO, E2F1, ECSCR, EDC3, EDC4, EEF1A1, EEF1A2, EGF, EGFR, EGLN1, EGLN2, EIF2AK1, EIF3H,
EIF4A3, EIF4ENIF1, EIF4G1, EIF4G2, EIF6, ELAPOR1, ELAVL1, ELAVL4, ELOB, ENDOG, ENDOU, ENPP7, EP300, EPM2A, ERFE, ERN1, ETFBKMT, EXOC1, EXOC4, EXOC7, EXOC8, EZR, F8A1, F8A2, F8A3,
FAF1, FAM76B, FAP, FASTK, FASTKD1, FASTKD2, FASTKD3, FASTKD4, FASTKD5, FBLL1, FBP1, FBXL2, FBXL20, FBXL4, FBXO2, FBXO32, FBXO7, FBXW7, FBXW8, FEZ1, FEZ2, FHIT, FKBP8, FLCN, FLNA,
FMN2, FMR1, FOXF2, FOXK1, FOXK2, FOXO1, FOXO3, FTO, FURIN, FUS, FXR1, FXR2, FYCO1, FZD5, FZR1, GABARAP, GABARAPL2, GAPDH, GAPDHS, GATA4, GBA1, GCK, GCKR, GDNF, GFAP,
GGA3, GIGYF2, GIPC1, GIT1, GLMN, GNA12, GNAI3, GOLGA2, GPC3, GPLD1, GPR137, GPR137B, GPSM1, GPX1, GRSF1, GSK3A, GSK3B, GTPBP1, GTSF1, HAMP, HAX1, HCAR1, HCAR2, HCAR3, HDAC4,
HDAC6, HECTD1, HELZ, HERPUD1, HFE, HGF, HGS, HIF1A, HIPK2, HK2, HMGB1, HMGCR, HNF4A, HNRNPA0, HNRNPAB, HNRNPC, HNRNPD, HNRNPU, HOTTIP, HP, HPGD, HPSE, HSP90AA1, HSP90AB1, HSPA1A,
HSPA1B, HSPA5, HSPB1, HSPB8, HSPBP1, HTRA2, HTT, HUWE1, IDE, IFI16, IFNB1, IFNG, IGF1, IGF2BP1, IGF2BP2, IGF2BP3, IKBKE, IKBKG, IL10, IL10RA, IL1B, IL4, IL6, INS, INSR,
IRAK3, IREB2, IRGM, IRGQ, IRS1, IRS2, ITCH, ITGB1, ITPR1, JMJD8, KAT2A, KAT2B, KAT5, KAT8, KCNE2, KDM4A, KDR, KEAP1, KHNYN, KHSRP, KLHL22, KLHL40, L1TD1, L3MBTL3, LACRT,
LAMP3, LAPTM4B, LAPTM5, LARP1, LARP1B, LARP4B, LATS1, LDLR, LEP, LEPR, LIN28B, LONP2, LRP1, LRP2, LRPPRC, LRRK2, LRSAM1, LSM1, LSM2, LSM3, LSM4, LSM5, LSM6, LSM7, LYPLA1,
MAD2L1, MAD2L2, MAGEA3, MAGEA6, MAGOH, MAP1A, MAP2K1, MAP3K7, MAPK14, MAPK15, MAPK8, MAPK9, MAPKAPK2, MAPT, MARCHF2, MARCHF7, MCL1, MDM2, MDM4, MEFV, MEIOC, MET, METTL1, METTL14, METTL16,
METTL3, METTL4, MEX3D, MFSD2A, MGAT3, MID2, MIR1-1, MIR100, MIR103B1, MIR106A, MIR106B, MIR125A, MIR125B1, MIR127, MIR128-1, MIR130A, MIR130B, MIR133A1, MIR135B, MIR137, MIR140, MIR142, MIR145, MIR146A, MIR149,
MIR151A, MIR16-1, MIR181A2, MIR181B1, MIR181C, MIR181D, MIR185, MIR18A, MIR190B, MIR191, MIR192, MIR193A, MIR195, MIR199A1, MIR199B, MIR19A, MIR19B1, MIR200B, MIR200C, MIR203A, MIR204, MIR206, MIR20A, MIR20B, MIR21,
MIR210, MIR211, MIR212, MIR214, MIR223, MIR23A, MIR24-1, MIR26B, MIR27A, MIR27B, MIR29B1, MIR302A, MIR302C, MIR30B, MIR320A, MIR326, MIR329-1, MIR337, MIR340, MIR342, MIR34B, MIR365A, MIR373, MIR423, MIR424,
MIR4286, MIR483, MIR485, MIR486-1, MIR491, MIR495, MIR497, MIR501, MIR517A, MIR517C, MIR519A1, MIR519D, MIR520C, MIR543, MIR544A, MIR562, MIR608, MIR625, MIR655, MIR663A, MIR665, MIR708, MIR885, MIR9-1, MIR93,
MIR96, MIR98, MIRLET7A1, MIRLET7B, MIRLET7C, MIRLET7E, MLST8, MLXIPL, MLYCD, MOAP1, MOV10, MSN, MT3, MTCL1, MTCL2, MTCL3, MTDH, MTLN, MTM1, MTMR2, MTMR8, MTMR9, MTOR, MUL1, MYD88,
MYLIP, N4BP1, NAF1, NANOS1, NANOS2, NANOS3, NAT8B, NBAS, NCOR1, NDUFA13, NEAT1, NEDD4, NEDD4L, NELL1, NEURL3, NFE2L2, NHSL2, NICOL1, NKD1, NKD2, NOCT, NOD1, NOD2, NOP53, NORAD,
NOS2, NPM1, NPRL3, NQO1, NRDC, NRDE2, NSF, NSUN2, NT5C3B, NUB1, NUDT15, NUPR1, NYNRIN, OAZ1, OAZ2, OAZ3, ODC1, OGT, OPHN1, OPTN, ORMDL3, OSBPL7, P2RX7, PABIR1, PABIR2,
PABIR3, PABPC1, PABPN1, PABPN1L, PACSIN3, PAIP1, PAK4, PAN2, PAN3, PANO1, PAQR3, PARK7, PARL, PARN, PATL1, PATL2, PCBP4, PCSK5, PCSK9, PDCL3, PDE12, PDE3B, PFKFB1, PFKFB2, PFKFB3,
PFKFB4, PHAX, PHB1, PHF20L1, PHF23, PHKA1, PHKG2, PIAS1, PIAS4, PIK3C2A, PIK3C3, PIK3CA, PIK3CB, PIK3R2, PIK3R4, PIM2, PIN1, PINK1, PIP4K2A, PIP4K2B, PIP4K2C, PIWIL1, PIWIL2, PKD1, PKP1,
PKP3, PLEKHF1, PLEKHN1, PLIN1, PLIN5, PLK1, PLK2, PLK3, PML, PNLDC1, PNN, PNPLA2, PNPT1, PPARA, PPEF1, PPP1CA, PPP1R3B, PPP2CA, PPP2R3A, PPTC7, PRICKLE1, PRKAA1, PRKAA2, PRKACA, PRKAG1,
PRKAG2, PRKAG3, PRKCA, PRKCD, PRKCG, PRKD1, PRKN, PRMT6, PRR5L, PRRC2A, PRRC2B, PRXL2C, PSAP, PSEN1, PSMA1, PSMA2, PSMA3, PSMA4, PSMA5, PSMA6, PSMA7, PSMA8, PSMB1, PSMB2, PSMB3,
PSMB4, PSMB5, PSMB6, PSMB7, PSMC1, PSMC2, PSMC3, PSMC4, PSMC5, PSMC6, PSMD1, PSMD10, PSMD11, PSMD12, PSMD13, PSMD14, PSMD2, PSMD3, PSMD4, PSMD6, PSMD7, PSMD8, PSME1, PSME2, PSME3,
PSME3IP1, PSMF1, PTEN, PTK2, PTK2B, PTPN1, PTPN22, PTPN3, PUM1, PUM2, PYHIN1, QKI, QRICH2, QSOX1, RAB26, RAB37, RAB39B, RAB3GAP1, RAB3GAP2, RAB7A, RAB8A, RACK1, RAD23A, RAD23B, RALB,
RARRES2, RB1CC1, RBM24, RBM33, RBM38, RBM46, RBM47, RBM8A, RBX1, RC3H1, RC3H2, RCHY1, RDX, RFPL1, RGP1, RHBDD1, RHBDF1, RHEB, RIC1, RIDA, RILP, RMC1, RNF128, RNF139, RNF152,
RNF180, RNF185, RNF31, RNF41, RNFT1, RNFT2, RNH1, ROCK1, ROCK2, RPGR, RPL11, RPL23, RPL5, RPS7, RPTOR, RRAGA, RRAGB, RRAGC, RRAGD, RUBCN, RUFY4, RYBP, SACK1D, SAMD4A, SAMD4B,
SCARB1, SCARB2, SCFD1, SCOC, SCT, SEC22B, SEM1, SENP1, SERBP1, SERPINB12, SESN1, SESN2, SESN3, SET, SETD2, SF3B3, SGSM3, SGTA, SH3BP4, SH3D19, SH3GLB1, SH3RF2, SIK2, SIRT1, SIRT2,
SIRT6, SKP1, SLC11A1, SLC25A4, SLC25A5, SLC2A6, SLC35D3, SLC4A4, SLC7A5, SLIRP, SMAD3, SMAD4, SMAD7, SMCR8, SMG1, SMG8, SMG9, SMURF1, SNCA, SNF8, SNIP1, SNRNP70, SNW1, SNX1, SNX12,
SNX18, SNX3, SNX30, SNX32, SNX33, SNX4, SNX5, SNX6, SNX7, SNX9, SOCS4, SOCS5, SORL1, SOX17, SPTLC1, SPTLC2, SQSTM1, SRC, SREBF1, SREBF2, SRSF1, STAT3, STING1, STK11, STK33,
STK38L, STUB1, STX5, STYX, SUMO1, SUMO2, SUPV3L1, SVIP, SYNCRIP, TAB2, TAB3, TAF1, TAF15, TAF9, TARDBP, TBC1D14, TBC1D25, TBK1, TECPR1, TENT2, TENT4A, TENT4B, TENT5A, TENT5B, TENT5C,
TENT5D, TF, TFEB, TGFB1I1, THORLNC, THRAP3, TICAM1, TIGAR, TIMP1, TIMP2, TIMP3, TIMP4, TIPARP, TIRAP, TLK2, TLR9, TMEM259, TMEM39A, TMEM59, TMEM9, TMF1, TMTC3, TMX1, TNF, TNFAIP3,
TNFRSF1B, TNFSF12, TNRC6A, TNRC6B, TNRC6C, TOB1, TOM1, TOMM7, TP53, TP53INP1, TPCN1, TPCN2, TPT1, TPT1P8, TRAF2, TRAF3IP2, TRAF5, TRAF7, TRDMT1, TREM2, TRIB1, TRIB2, TRIB3, TRIM13, TRIM21,
TRIM22, TRIM23, TRIM25, TRIM27, TRIM32, TRIM39, TRIM40, TRIM63, TRIM65, TRIM71, TRIM8, TSC1, TSC2, TSPAN15, TSPAN17, TSPAN5, TSPO, TTC36, TTC5, TUT1, TUT4, TUT7, TWIST1, TYSND1, UBB,
UBE2A, UBE3A, UBQLN1, UBQLN2, UBQLN3, UBQLN4, UBR3, UBR4, UBXN1, UBXN2A, UCHL1, UCHL5, UFL1, UFSP2, ULK1, ULK2, ULK3, UPF1, UPF2, UPF3A, UPF3B, USP10, USP13, USP14, USP19,
USP20, USP25, USP26, USP30, USP33, USP36, USP38, USP5, USP7, USP8, USP9X, UVRAG, VCP, VDAC1, VGLL4, VHL, VIM, VIP, VPS11, VPS13C, VPS13D, VPS26A, VPS26B, VPS28, VPS35,
VSIR, WAC, WASHC1, WDR20, WDR24, WDR41, WDR45, WDR91, WIPI1, WNK1, WNT5A, XBP1, XPO1, XRN1, YBX1, YBX3, YTHDF1, YTHDF2, YTHDF3, ZAR1, ZBTB20, ZBTB7A, ZC3H12A, ZC3H12B, ZC3H12C,
ZC3H12D, ZC3H14, ZC3H18, ZC3HAV1, ZCCHC17, ZDHHC19, ZDHHC2, ZDHHC7, ZER1, ZFP36, ZFP36L1, ZFP36L2, ZKSCAN3, ZNF268, ZNF418, ZSWIM8, ZYG11B

Exact source: GO:0009894
